Organism: Nakaseomyces glabratus CBS 138
Source: Gene Ontology annotations
Aspect: biological process
Evidence codes: IEA electronic annotation

Genes annotated directly (1):
- CAGL0M11550g: acts upstream of or within, IEA

GO term: mitotic DNA replication preinitiation complex assembly
Any DNA replication preinitiation complex assembly that is involved in mitotic cell cycle.
Identifier: GO:1902977
Synonyms: DNA replication preinitiation complex formation involved in mitotic cell cycle; pre-IC complex assembly involved in mitotic cell cycle
Parent terms: is a DNA replication preinitiation complex assembly; is a mitotic cell cycle process; part of mitotic DNA replication
